Organism: Homo sapiens
Source: DSigDB
Evidence: PubChem bioassay activity

Targets (2):
- MITF (melanocyte inducing transcription factor)
- STK33 (serine/threonine kinase 33)

Compound: oxiconazole
